positive regulation of smooth muscle cell apoptotic process
Canis lupus familiaris, Gene Ontology annotations

Any process that activates or increases the frequency, rate, or extent of smooth muscle cell apoptotic process.

Identifier: GO:0034393
Synonyms: positive regulation of SMC apoptosis; up regulation of smooth muscle cell apoptosis; up-regulation of smooth muscle cell apoptosis; upregulation of smooth muscle cell apoptosis
Parent terms: is a positive regulation of muscle cell apoptotic process; is a regulation of smooth muscle cell apoptotic process
Regulates: positively regulates smooth muscle cell apoptotic process
Child terms with annotated genes: positive regulation of vascular associated smooth muscle cell apoptotic process (4)
Aspect: biological process
Evidence codes: IEA electronic annotation

Genes annotated directly (3):
- IFNG (interferon gamma): involved in, IEA
- IL12A (interleukin 12A): involved in, IEA
- IL12B (interleukin 12B): involved in, IEA

Further genes annotated to more specific terms (4):
- E2F3 (E2F transcription factor 3)
- MFN2 (mitofusin 2)
- PDCD4 (programmed cell death 4)
- SOD2 (superoxide dismutase 2)
